GO0030643 cellular phosphate ion homeostasis
Homo sapiens, miEAA, miRWalk GO mature

microRNAs (5):
hsa-miR-423-5p, hsa-miR-877-3p, hsa-miR-26b-5p, hsa-miR-335-5p, hsa-let-7b-5p
